Organism: Mus musculus
Source: Gene Ontology annotations
Aspect: biological process
Evidence codes: IMP mutant phenotype

Genes annotated directly (1):
- Upp1: acts upstream of or within, IMP PMID:15772079

Further genes annotated to more specific terms (2):
Cda, Upp2

GO term: uridine metabolic process
The chemical reactions and pathways involving uridine, uracil riboside, a ribonucleoside very widely distributed but occurring almost entirely as phosphoric esters in ribonucleotides and ribonucleic acids.
Identifier: GO:0046108
Synonyms: uridine metabolism
Parent terms: is a pyrimidine ribonucleoside metabolic process
Child terms with annotated genes: uridine catabolic process (2); uridine biosynthetic process (1)
